Organism: Macaca mulatta
Source: Gene Ontology annotations
Aspect: molecular function
Evidence codes: IBA biological aspect of ancestor

Genes annotated directly: enables, IBA (5):
GLRA3, GLRB, GLRA2, GLRA1, GLRA4

Further genes annotated to more specific terms (26):
- CHRNA1 (cholinergic receptor nicotinic alpha 1 subunit)
- CHRNA10 (cholinergic receptor nicotinic alpha 10 subunit)
- CHRNA2 (cholinergic receptor nicotinic alpha 2 subunit)
- CHRNA3 (cholinergic receptor nicotinic alpha 3 subunit)
- CHRNA4 (cholinergic receptor nicotinic alpha 4 subunit)
- CHRNA5 (cholinergic receptor nicotinic alpha 5 subunit)
- CHRNA6 (cholinergic receptor nicotinic alpha 6 subunit)
- CHRNA7 (cholinergic receptor nicotinic alpha 7 subunit)
- CHRNA9 (cholinergic receptor nicotinic alpha 9 subunit)
- CHRNB1 (cholinergic receptor nicotinic beta 1 subunit)
- CHRNB2 (cholinergic receptor nicotinic beta 2 subunit)
- CHRNB3 (cholinergic receptor nicotinic beta 3 subunit)
- CHRNB4 (cholinergic receptor nicotinic beta 4 subunit)
- CHRND (cholinergic receptor nicotinic delta subunit)
- CHRNE (cholinergic receptor nicotinic epsilon subunit)
- CHRNG (cholinergic receptor nicotinic gamma subunit)
- GRIK2 (glutamate ionotropic receptor kainate type subunit 2)
- LOC719678
- P2RX1 (purinergic receptor P2X 1)
- P2RX2 (purinergic receptor P2X 2)
- P2RX3 (purinergic receptor P2X 3)
- P2RX4 (purinergic receptor P2X 4)
- P2RX5 (purinergic receptor P2X 5)
- P2RX6 (purinergic receptor P2X 6)
- P2RX7 (purinergic receptor P2X 7)
- SLC17A7 (solute carrier family 17 member 7)

GO term: excitatory extracellular ligand-gated monoatomic ion channel activity
Enables the transmembrane transfer of an ion by a channel that opens when a specific extracellular ligand has been bound by the channel complex or one of its constituent parts, where channel opening contributes to an increase in membrane potential.
Identifier: GO:0005231
Parent terms: is a extracellular ligand-gated monoatomic ion channel activity
Child terms with annotated genes: extracellularly ATP-gated monoatomic cation channel activity (7); extracellularly glutamate-gated ion channel activity (2); extracellularly glycine-gated ion channel activity (5); acetylcholine-gated monoatomic cation-selective channel activity (17)
